# age related macular degeneration 5

Organism: Homo sapiens
Source: Rat Genome Database disease ontology annotations
Evidence codes: IAGP association of genotype and phenotype

An age related macular degeneration onferred by heterozygous mutation in the ERCC6 gene on chromosome 10q11.

Genes annotated directly (1):
- ERCC6 (ERCC excision repair 6, chromatin remodeling factor): IAGP from ClinVar; IAGP from OMIM; IAGP from ClinVar PMID:10447254; 7 more

Identifier: DOID:0110028
Synonyms: ARMD5
Parent terms: is a age related macular degeneration
